# IL1 and megakaryocytes in obesity

Organism: Homo sapiens
Source: Harmonizome dataset WikiPathways Pathways 2024
Set type: pathway
Association: protein-pathway associations from curated pathways
Measurement: association by literature curation

Genes (24):
CCL2, CCR3, F2, F2R, FCER1A, HBEGF, ICAM1, IFNG, IL18, IL1B, IL1R1, IRAK1, MMP9, MYD88, NFKB1, NLRP3, PIK3CA, PLA2G7, S100A9, SELENBP1, TIMP1, TIMP2, TLR1, TLR2

Link: https://www.wikipathways.org/pathways/WP2865.html
